# Ureteral Obstruction

Organism: Homo sapiens
Source: Harmonizome dataset DisGeNET Gene-Phenotype Associations
Set type: phenotype
Association: gene-phenotype associations curated from genetic association studies
Measurement: genetic association by data aggregation from genome-wide association and other genetic association studies

Genes (347):
MLKL, TRAP1, PRKAB1, FAM120AOS, LRP2, TGFBR1, PTGES, IL36R, C5AR1, CCL4, CDKN2A, SOX9, MAPK1, TMED7-TICAM2, ADAMTS1, COL3A1, TGFB1, CASP1, MT1B, CNR1, GPNMB, GABPA, SMARCA4, IL4, CLU,
RNASE1, CD226, DUSP4, SOST, HAMP, CD40, ADAM10, RAF1, HEY2, ACE, IL33R, DDR2, NLGN3, PAX2, FST, ERBB4, MARK2, RIPK3, CCL20, IL36A, KLF15, PIK3CA, CXCL11, IL17RA, ALDH2,
CCN6, FHL2, SKP2, LTB4R, NPR2, DMRT1, APOL1, SMN1, BRD4, NOS2, BCL3, RGS2, MSC, KDR, TYROBP, IGF1, NOS3, APLN, ADM, KLF4, ARRB2, BNIP3, CAT, KRT20, CLDN16,
BMP7, SLC52A2, ATG7, MSN, CCL5, ESR1, ANGPT2, OSM, ENG, NOD1, NOTCH2, ACTA2, THG1L, SLC13A2, TRPC3, PIK3CB, SMN2, F2RL1, CRK, DCD, COL1A1, TNC, DECR1, IL23A, KL,
SMARCA1, WNT11, SYT1, APEX1, GRAP2, CTF1, VPS51, HGF, MAD2L2, MPRIP, NLRP3, VDR, SAV1, NR5A2, FFAR4, PECAM1, GDNF, TYRO3, GADD45G, IFI27, TXNIP, CCR1, TTR, EMCN, F2R,
MAPK14, AKT2, AIMP2, STC1, NR3C2, RIPK1, MT-CO2, RAC1, CTNNB1, TNF, GRHPR, PIK3CD, GORASP1, CCR2, FN1, TMSB4X, RPL10, BMP4, NFKB1, PLA2G4A, CSF1, SERPINF1, FGF23, ELP2, PRDX5,
LYZ, DCTN6, TP53, ADM2, CFTR, PXDN, TLR4, MAPK8, CCL7, HIPK2, ANGPT1, EGFR, KAT2B, AGT, ID1, SFRP1, RALBP1, CBS, PCSK1, LCN2, ROMO1, IL33, SLC2A1, TRPC6, HMOX1,
NPPC, HNRNPD, EZH2, PRKAA1, CHMP2B, MAP3K5, HIF1A, IL13, MS4A1, THBS1, ADORA2A, F10, SPHK1, RUNX1, HEY1, RMDN1, RGCC, STAT6, FLNA, BMP2, SLC40A1, JAG1, CD44, SCAI, S100B,
FLT4, PPIF, SMAD3, SERPINE1, FFAR1, NR1I2, SOD2, UCP2, PLG, HSPA4, MMP9, FOXO1, ZNRD2, LEFTY1, SYBU, DNAH8, MSTN, REN, PYCARD, SLC52A1, MMRN1, MRTFA, STX2, ATP6AP2, ATN1,
HES1, RNF19A, LGALS3, PIK3CG, IL1A, PCNA, DDIT3, FOXD1, SLC11A2, NPPA, SLC9A3, AHSA1, IL1B, PSMD9, SNAI1, IL6, PRSS55, UBXN11, AREG, PINK1, SPZ1, EDN1, EDNRB, SPHK2, CLTRN,
FABP1, IRAK3, AKT1, AQP2, SMAD2, POLDIP2, TMED7, PAEP, MSI1, IL10, ATG5, MEFV, SPRR2A, TWIST1, IL18, CALR, LOC105371045, CASP3, TGM2, PIF1, CBR1, SPN, SGK1, S100A1, ISYNA1,
TREM1, HPGD, DPP4, C5AR2, S100A8, HAVCR1, PPID, HPGDS, UQCRFS1, JAK2, PTGS2, PTGDS, CCN2, MTTP, ARRB1, MMP7, ACTB, NPPB, IL17A, ATP7A, RMDN3, WNK1, CCN3, S100A9, BMP1,
POSTN, CRISP2, PDGFRB, SMAD4, NFE2L2, EGF, VNN1, CDH1, PLXNA1, SMAD1, RELA, PRKAA2, TICAM2, TGFB2, IFNG, EPO, SETD2, TXN, FAT1, VEGFA, EPX, VIM, S100A4, SIRT1, STAT3,
SDC4, NOD2, CXCR3, VEGFC, NOTCH3, MBTPS1, MTOR, HSPD1, FOXO3, SQSTM1, VCAM1, NOX4, SMAD7, SOAT1, RMDN2, AGTR1, KEAP1, HMGB1, ALOX5, FOXC1, NRK, CCL2

Link: https://www.disgenet.org/browser/0/1/0/C0041956
